# nicotinic acid

Organism: Homo sapiens
Source: DSigDB
Evidence: approved drug, PubChem bioassay activity

Targets (6):
- CYP1A2 (cytochrome P450 family 1 subfamily A member 2)
- CYP2C19 (cytochrome P450 family 2 subfamily C member 19)
- CYP2C9 (cytochrome P450 family 2 subfamily C member 9)
- CYP2D6 (cytochrome P450 family 2 subfamily D member 6 (gene/pseudogene))
- CYP3A4 (cytochrome P450 family 3 subfamily A member 4)
- HCAR2 (hydroxycarboxylic acid receptor 2): Ki 0.05 uM; EC50 0.051 uM; Ki 0.082 uM; EC50 0.099 uM
